# ZNF781 (zinc finger protein 781 (pseudogene))

Organism: Homo sapiens
Source: ChEA3 tissue library, urinary
Content: genes co-expressed with the factor in samples of this tissue

Co-expressed genes (300):
RP11-20I6.1, ADH1C, ATP7B, ZNF624, ZNF875, ICA1L, ZNF85, CTD-2369P2.10, AP3B2, PPHLN1, ARGFXP1, RP11-1021N1.1, OSBPL10, GOLGA2P9, MATN2, PLA2G10, SAMD13, PTPRT, KIAA0586, HS3ST2, FBXO9, ATP5PD, CARM1LP, NRSN1, DACT3,
FNTA, DNM1P47, CD6, ONECUT2, VN1R33P, RAB37, GPR137C, C16orf54, ASB9P1, PRMT7, FBXO46, ZNF485, ZMAT5, RP11-544M22.3, ASAH2B, STMP1, RP11-62L10.1, AC005086.3, IGSF9, DDX6, TMTC2, POLI, RP4-730D4.1, CIRBP, SLC30A4,
GCKR, TRBV1, ZNF623, DAZ3, RP11-177B4.1, POGK, RP11-307I2.1, GTF2IRD2B, STMN1P2, ODAD1, RP11-161P17.2, RP11-434H6.2, ITGA7, SPATA6, RP11-955H22.4, KATNIP, ZNF736P3Y, MTCYBP1, GUSBP9, RP1-172I22.1, SMIM1, RARRES2P10, RAC1P6, PHLDB3, EIF1AD,
CTB-159G17.4, MINDY4, DCAF8, RGS9, KAT8, IFT43, IGHV3-30-2, NOX5, CST13P, OR3D1P, SNAPC3, EML2, RP11-419L9.1, RP11-1J11.1, BNIP3P22, ZNF500, ZNF253, ZNF704, ZNF610, ZNF160, NOBOX, RP11-1166P10.6, KALRN, CACNA1G, PLEKHG6,
COL21A1, AP000567.27, ARGFX, IKBKB, ZBTB37, ZNF43, FAM185A, PCMTD1, ZNF680, PBX1, NUGGC, HOOK3, EFCAB12, MEIS1, KRT17P2, RP11-19H6.1, IGKV2D-23, ZNF248, RP11-241F15.5, KRTAP4-5, MRPL22P1, AC010141.4, RNF19A, MICA, TIA1,
ACTR3BP1, LELP1, KRTAP2-5P, RP11-135M8__A.1, SLC1A6, AC007064.29, OR9H1, OR8J1, H6PD, CSTPP1, INMT, CTD-2230M5.3, SANBR, OR2L9P, YAF2, ARHGAP12, ZNF252P, ARB2A, ABHD17AP7, EMILIN1, RP11-1109M24.12, KRTAP10-7, RARRES2P9, CASD1, RP11-163O19.1,
MLH3, GRAMD4P1, NDRG3, RP11-303G3.10, MCF2L2, ZNF292, HMGB1P41, RP11-673D15.7, SPIDR, AP000350.6, ZNF124, RP11-22C11.1, S1PR3, METTL24, SBSPON, ZNF671, GCNT4, ZNF84, ZFPM2, NBAS, KLHL24, CDH11, TSPY11P, AC004076.9, CLXN,
FAM13B, H4C16, NMNAT1, ZNF33A, SPCS1, ZC2HC1A, ADAM3B, ICE2, RNF170, RARRES2P6, CTB-50L17.14, ZSWIM1, GSTT1, RP13-379L11.3, COL8A2, RSRP1, MARCKSL1P2, ZNF573, MRPL20, IFT88, RFX3, OR7E136P, TDRD3, TSPY13P, POLR3KP2,
ZNF570, AC009947.2, ZNF439, TVP23CP1, PKD1L1, MYOCD, CCDC102B, PDE5A, CCDC7, CSRNP2, MICOS10-NBL1, COL5A2, ZKSCAN1, OR51A9P, TBCEL, TARS2P1, ZNF436, RP11-22N12.2, BMP8B, PTCH2, ZNF880, LPP, DSEL, DISP2, ZNF75A,
CDKAL1, RP11-321E2.12, FCHO2, RP11-467I20.5, RP11-109F19.1, CNN2P7, SPATA31E3P, CBX1P5, ANAPC2, SH3GL1P1, TMEM168, COL16A1, ST8SIA1, HP1BP3, STAU2, SCAF11, TBC1D12, TMEM100, RP11-1023L17.1, ZNF141, ZFP14, OR5G5P, ADAM33, CEP68, CPED1,
RUFY2, GALK2, HSPB9, ST6GAL2, SLC29A4P2, MYLIP, ZNF83, BLTP3A, ZNF559, ZNF93, PCMTD2, SFXN5, ARHGEF12, MEIS2, TRAF5, HTRA3, CRACD, PLCD4, DTWD1, RPL36P1, ZNF135, PTGR3, TRAPPC6B, RP11-313P13.4, REXO1L2P,
GABPB1, LPAR6, OR6C4, RP11-359P18.5, ACVR2A, SOS2, ZNF682, BMP3, RP5-1116H23.1, RP4-717M23.2, PGAP1, CATSPER2, ANKRD10, NOL4L, ATG14, ARHGAP10, AOPEP, ZNF571, TMEM119, PEG3, GPX7, TBC1D9, NFIB, KRABD5, LRRC31
